Organism: Xenopus laevis
Source: Gene Ontology annotations
Aspect: biological process
Evidence codes: IEA electronic annotation

Genes annotated directly: acts upstream of or within, IEA (4):
sall1.L, sall4.L, map3k20.L, sall1.S

GO term: embryonic digit morphogenesis
The process, occurring in the embryo, by which the anatomical structures of the digit are generated and organized. A digit is one of the terminal divisions of an appendage, such as a finger or toe.
Identifier: GO:0042733
Parent terms: is a embryonic morphogenesis; part of embryonic limb morphogenesis
